Organism: Homo sapiens
Source: Alliance of Genome Resources disease annotations
Evidence codes: IAGP association of genotype and phenotype; IDA direct assay; IEA electronic annotation; IEP expression pattern; IMP mutant phenotype

Associated genes (150):
- SLC35D1 (solute carrier family 35 member D1): implicated via orthology, IEA based on sqv-7 (Cel)
- CYP2B6 (cytochrome P450 family 2 subfamily B member 6): marker via orthology, IEA based on Cyp2b1 (Rno)
- XIRP2 (xin actin binding repeat containing 2): implicated, IAGP PMID:35642741
- GRIA1 (glutamate ionotropic receptor AMPA type subunit 1): implicated via orthology, IEA based on glr-1 (Cel)
- CPLX4 (complexin 4): implicated via orthology, IEA based on cpx-1 (Cel)
- S100A10 (S100 calcium binding protein A10): marker via orthology, IEA based on S100a10 (Rno)
- IL1RN (interleukin 1 receptor antagonist): implicated, IDA PMID:22427156
- PREP (prolyl endopeptidase): marker via orthology, IEA based on Prep (Rno)
- DCC (DCC netrin 1 receptor): implicated via orthology, IEA based on unc-40 (Cel)
- TPH1 (tryptophan hydroxylase 1): marker via orthology, IEA based on Tph1 (Rno) | implicated, IAGP PMID:16165107; IAGP PMID:17134762
- NPY (neuropeptide Y): implicated, IAGP PMID:14757324 | marker via orthology, IEA based on Npy (Rno)
- PDYN (prodynorphin): implicated via orthology, IEA based on Pdyn (Rno)
- LHX8 (LIM homeobox 8): implicated via orthology, IEA based on lim-4 (Cel)
- HIPK2 (homeodomain interacting protein kinase 2): implicated via orthology, IEA based on hpk-1 (Cel)
- IGSF9B (immunoglobulin superfamily member 9B): implicated via orthology, IEA based on igcm-2 (Cel)
- DRD2 (dopamine receptor D2): marker via orthology, IEA based on Drd2 (Rno) | implicated, IAGP PMID:9513185
- CDK5 (cyclin dependent kinase 5): implicated via orthology, IEA based on Cdk5 (Rno)
- NDUFB7 (NADH:ubiquinone oxidoreductase subunit B7): marker via orthology, IEA based on Ndufb7 (Rno)
- PDE4B (phosphodiesterase 4B): implicated via orthology, IEA based on pde-4 (Cel)
- CYP2C18 (cytochrome P450 family 2 subfamily C member 18): marker via orthology, IEA based on Cyp2c11 (Rno)
- TBX2 (T-box transcription factor 2): implicated via orthology, IEA based on tbx-2 (Cel)
- OXTR (oxytocin receptor): implicated, IAGP PMID:27818356; IAGP PMID:28024273
- CPLX3 (complexin 3): implicated via orthology, IEA based on cpx-1 (Cel)
- SLC6A2 (solute carrier family 6 member 2): marker via orthology, IEA based on Slc6a2 (Rno)
- LHX9 (LIM homeobox 9): implicated via orthology, IEA based on ttx-3 (Cel)
- KMO (kynurenine 3-monooxygenase): marker via orthology, IEA based on Kmo (Rno)
- DRD1 (dopamine receptor D1): marker via orthology, IEA based on Drd1 (Rno) | implicated via orthology, IEA based on Dop1R1 (Dme)
- NQO1 (NAD(P)H quinone dehydrogenase 1): marker via orthology, IEA based on Nqo1 (Rno)
- TBX3 (T-box transcription factor 3): implicated via orthology, IEA based on tbx-2 (Cel)
- NOS1AP (nitric oxide synthase 1 adaptor protein): implicated via orthology, IEA based on Nos1ap (Rno)
- CAT (catalase): marker, IEP PMID:31396300
- FOSB (FosB proto-oncogene, AP-1 transcription factor subunit): marker, IEP PMID:27494187
- CRHBP (corticotropin releasing hormone binding protein): marker via orthology, IEA based on Crhbp (Rno) | implicated, IAGP PMID:14573312; IAGP PMID:21143246
- NOS1 (nitric oxide synthase 1): implicated via orthology, IEA based on Nos1 (Rno)
- GSK3B (glycogen synthase kinase 3 beta): marker via orthology, IEA based on Gsk3b (Rno)
- NEO1 (neogenin 1): implicated via orthology, IEA based on unc-40 (Cel)
- PLP1 (proteolipid protein 1): implicated via orthology, IEA based on nmgp-1 (Cel)
- CHRM2 (cholinergic receptor muscarinic 2): marker via orthology, IEA based on Chrm2 (Rno)
- GRIA4 (glutamate ionotropic receptor AMPA type subunit 4): implicated via orthology, IEA based on glr-1 (Cel)
- PLA2G2A (phospholipase A2 group IIA): marker, IEP PMID:22331023
- GNB3 (G protein subunit beta 3): implicated, IAGP PMID:12634518
- NR3C1 (nuclear receptor subfamily 3 group C member 1): marker via orthology, IEA based on Nr3c1 (Rno) | implicated via orthology, IEA based on Nr3c1 (Rno), nr3c1 (Dre)
- FADD (Fas associated via death domain): marker via orthology, IEA based on Fadd (Rno)
- CHRNB4 (cholinergic receptor nicotinic beta 4 subunit): marker via orthology, IEA based on Chrnb4 (Rno)
- NPY2R (neuropeptide Y receptor Y2): implicated via orthology, IEA based on Npy2r (Rno)
- GALNT10 (polypeptide N-acetylgalactosaminyltransferase 10): implicated via orthology, IEA based on gly-10 (Cel)
- MFN2 (mitofusin 2): marker via orthology, IEA based on Mfn2 (Rno)
- CALHM2 (calcium homeostasis modulator family member 2): implicated via orthology, IEA based on Calhm2 (Mmu)
- IGSF9 (immunoglobulin superfamily member 9): implicated via orthology, IEA based on igcm-2 (Cel)
- L1CAM (L1 cell adhesion molecule): marker via orthology, IEA based on L1cam (Rno)
- SLC35D2 (solute carrier family 35 member D2): implicated via orthology, IEA based on sqv-7 (Cel)
- PDE4C (phosphodiesterase 4C): implicated via orthology, IEA based on pde-4 (Cel)
- ATP5PD (ATP synthase peripheral stalk subunit d): implicated via orthology, IEA based on Atp5pd (Rno)
- GATA1 (GATA binding protein 1): implicated, IDA PMID:25340772 | marker via orthology, IEA based on Gata1 (Rno)
- BRSK2 (BR serine/threonine kinase 2): implicated via orthology, IEA based on sad-1 (Cel)
- HIPK1 (homeodomain interacting protein kinase 1): implicated via orthology, IEA based on hpk-1 (Cel)
- NCAM1 (neural cell adhesion molecule 1): marker via orthology, IEA based on Ncam1 (Rno)
- RBFOX3 (RNA binding fox-1 homolog 3): implicated via orthology, IEA based on fox-1 (Cel)
- NEFL (neurofilament light chain): marker via orthology, IEA based on Nefl (Rno)
- BAX (BCL2 associated X, apoptosis regulator): marker via orthology, IEA based on Bax (Rno)
- CRP (C-reactive protein): marker, IEP PMID:22972567
- SERPINE1 (serpin family E member 1): implicated via orthology, IEA based on Serpine1 (Rno)
- RBFOX2 (RNA binding fox-1 homolog 2): implicated via orthology, IEA based on fox-1 (Cel)
- TPH2 (tryptophan hydroxylase 2): marker via orthology, IEA based on Tph2 (Rno)
- PDE4D (phosphodiesterase 4D): implicated via orthology, IEA based on Pde4d (Rno), pde-4 (Cel)
- GALNTL6 (polypeptide N-acetylgalactosaminyltransferase like 6): implicated via orthology, IEA based on gly-10 (Cel)
- HDAC5 (histone deacetylase 5): marker via orthology, IEA based on Hdac5 (Rno)
- PRL (prolactin): marker, IEP PMID:3757769
- HIPK4 (homeodomain interacting protein kinase 4): implicated via orthology, IEA based on hpk-1 (Cel)
- UQCRB (ubiquinol-cytochrome c reductase binding protein): marker via orthology, IEA based on Uqcrb (Rno)
- GABRB1 (gamma-aminobutyric acid type A receptor subunit beta1): implicated, IAGP PMID:21143246
- CDK5R1 (cyclin dependent kinase 5 regulatory subunit 1): marker via orthology, IEA based on Cdk5r1 (Rno)
- CREB1 (cAMP responsive element binding protein 1): marker via orthology, IEA based on Creb1 (Rno)
- PAWR (pro-apoptotic WT1 regulator): marker via orthology, IEA based on Pawr (Rno)
- ESR2 (estrogen receptor 2): implicated via orthology, IEA based on Esr2 (Rno)
- GPX3 (glutathione peroxidase 3): marker via orthology, IEA based on Gpx3 (Rno)
- JUN (Jun proto-oncogene, AP-1 transcription factor subunit): marker via orthology, IEA based on Jun (Rno)
- LHX2 (LIM homeobox 2): implicated via orthology, IEA based on ttx-3 (Cel)
- ADRA2A (adrenoceptor alpha 2A): implicated via orthology, IEA based on Adra2a (Rno)
- HTR1A (5-hydroxytryptamine receptor 1A): implicated, IAGP PMID:21512427 | marker, IEP PMID:10578452
- PDPK2P (3-phosphoinositide dependent protein kinase 2, pseudogene): implicated via orthology, IEA based on pdk-1 (Cel)
- GRIK2 (glutamate ionotropic receptor kainate type subunit 2): implicated via orthology, IEA based on glr-1 (Cel)
- NPY1R (neuropeptide Y receptor Y1): implicated via orthology, IEA based on Npy1r (Rno)
- TH (tyrosine hydroxylase): marker via orthology, IEA based on Th (Rno)
- PANX1 (pannexin 1): implicated, IAGP PMID:35642741
- GRIA2 (glutamate ionotropic receptor AMPA type subunit 2): implicated via orthology, IEA based on glr-1 (Cel)
- RNF103 (ring finger protein 103): implicated via orthology, IEA based on Rnf103 (Rno)
- IL6R (interleukin 6 receptor): marker via orthology, IEA based on Il6r (Rno)
- CYP2D7 (cytochrome P450 family 2 subfamily D member 7 (gene/pseudogene)): marker via orthology, IEA based on Cyp2d1 (Rno)
- ABAT (4-aminobutyrate aminotransferase): implicated via orthology, IEA based on Abat (Rno)
- GABRA5 (gamma-aminobutyric acid type A receptor subunit alpha5): implicated, IAGP PMID:9267853
- IL1B (interleukin 1 beta): marker, IEP PMID:31396300 | marker via orthology, IEA based on Il1b (Rno)
- NPPC (natriuretic peptide C): implicated, IAGP PMID:35642741
- BCL2L1 (BCL2 like 1): marker via orthology, IEA based on Bcl2l1 (Rno)
- CHRNB3 (cholinergic receptor nicotinic beta 3 subunit): implicated, IMP PMID:28420875 | marker via orthology, IEA based on Chrnb3 (Rno)
- NGFR (nerve growth factor receptor): implicated, IAGP PMID:15274039
- CPLX1 (complexin 1): implicated via orthology, IEA based on cpx-1 (Cel)
- FOS (Fos proto-oncogene, AP-1 transcription factor subunit): marker via orthology, IEA based on Fos (Rno)
- RGS6 (regulator of G protein signaling 6): implicated via orthology, IEA based on egl-10 (Cel)
- BECN1 (beclin 1): marker, IEP PMID:25386878
- SNCG (synuclein gamma): marker via orthology, IEA based on Sncg (Rno)
- OPRM1 (opioid receptor mu 1): implicated, IAGP PMID:21143246
- MC4R (melanocortin 4 receptor): implicated via orthology, IEA based on Mc4r (Rno)
- GRIA3 (glutamate ionotropic receptor AMPA type subunit 3): implicated via orthology, IEA based on glr-1 (Cel)
- GPX1 (glutathione peroxidase 1): implicated, IDA PMID:23707456
- LHX6 (LIM homeobox 6): implicated via orthology, IEA based on lim-4 (Cel)
- GRIK3 (glutamate ionotropic receptor kainate type subunit 3): implicated via orthology, IEA based on glr-1 (Cel)
- CHAT (choline O-acetyltransferase): marker via orthology, IEA based on Chat (Rno)
- NTS (neurotensin): implicated, IAGP PMID:35642741
- HIPK3 (homeodomain interacting protein kinase 3): implicated via orthology, IEA based on hpk-1 (Cel)
- RGS7 (regulator of G protein signaling 7): implicated via orthology, IEA based on egl-10 (Cel)
- CRHR2 (corticotropin releasing hormone receptor 2): marker via orthology, IEA based on Crhr2 (Rno)
- DRD5 (dopamine receptor D5): implicated via orthology, IEA based on Dop1R1 (Dme)
- BDNF (brain derived neurotrophic factor): marker via orthology, IEA based on Bdnf (Rno) | marker, IEP PMID:20227453
- SNCA (synuclein alpha): marker via orthology, IEA based on Snca (Rno) | marker, IEP PMID:19198857
- OPRK1 (opioid receptor kappa 1): implicated, IAGP PMID:37177778
- RBFOX1 (RNA binding fox-1 homolog 1): implicated via orthology, IEA based on fox-1 (Cel)
- CYP1A2 (cytochrome P450 family 1 subfamily A member 2): marker via orthology, IEA based on Cyp1a2 (Rno)
- SLC6A4 (solute carrier family 6 member 4): implicated, IAGP PMID:30582858; IAGP PMID:22134442; IAGP PMID:20981038; 4 more | implicated via orthology, IEA based on SerT (Dme), Slc6a4 (Rno)
- STK33 (serine/threonine kinase 33): implicated, IAGP PMID:35642741
- PDE4A (phosphodiesterase 4A): implicated via orthology, IEA based on pde-4 (Cel)
- CYP3A43 (cytochrome P450 family 3 subfamily A member 43): marker via orthology, IEA based on Cyp3a23-3a1 (Rno)
- PDPK1 (3-phosphoinositide dependent protein kinase 1): implicated via orthology, IEA based on pdk-1 (Cel)
- CYP3A5 (cytochrome P450 family 3 subfamily A member 5): marker via orthology, IEA based on Cyp3a23-3a1 (Rno)
- GRIK1 (glutamate ionotropic receptor kainate type subunit 1): implicated via orthology, IEA based on glr-1 (Cel)
- DBH (dopamine beta-hydroxylase): marker via orthology, IEA based on Dbh (Rno)
- PPP1R1B (protein phosphatase 1 regulatory inhibitor subunit 1B): implicated via orthology, IEA based on Ppp1r1b (Rno)
- TREM1 (triggering receptor expressed on myeloid cells 1): marker via orthology, IEA based on Trem1 (Rno)
- REN (renin): marker, IEP PMID:29960014
- NGF (nerve growth factor): marker via orthology, IEA based on Ngf (Rno)
- IL6 (interleukin 6): marker, IEP PMID:31396300 | marker via orthology, IEA based on Il6 (Rno) | implicated, IAGP PMID:23571152; IAGP PMID:28083615
- CRHR1 (corticotropin releasing hormone receptor 1): marker via orthology, IEA based on Crhr1 (Rno)
- IGF1 (insulin like growth factor 1): marker, IEP PMID:26792039
- CHRNA3 (cholinergic receptor nicotinic alpha 3 subunit): marker via orthology, IEA based on Chrna3 (Rno)
- CYP2E1 (cytochrome P450 family 2 subfamily E member 1): marker via orthology, IEA based on Cyp2e1 (Rno)
- HTR3B (5-hydroxytryptamine receptor 3B): implicated, IAGP PMID:16487942
- GPM6A (glycoprotein M6A): implicated via orthology, IEA based on nmgp-1 (Cel)
- CRH (corticotropin releasing hormone): marker via orthology, IEA based on Crh (Rno)
- HTR2A (5-hydroxytryptamine receptor 2A): marker via orthology, IEA based on Htr2a (Rno)
- S100B (S100 calcium binding protein B): marker via orthology, IEA based on S100b (Rno)
- GPM6B (glycoprotein M6B): implicated via orthology, IEA based on nmgp-1 (Cel)
- NTRK2 (neurotrophic receptor tyrosine kinase 2): marker via orthology, IEA based on Ntrk2 (Rno)
- GDNF (glial cell derived neurotrophic factor): implicated, IAGP PMID:24022000
- CPLX2 (complexin 2): implicated via orthology, IEA based on cpx-1 (Cel)
- MAPK1 (mitogen-activated protein kinase 1): marker, IEP PMID:21070506
- LINC02210-CRHR1 (LINC02210-CRHR1 readthrough): marker via orthology, IEA based on Crhr1 (Rno)
- GATA2 (GATA binding protein 2): implicated, IDA PMID:25340772
- AVPR1B (arginine vasopressin receptor 1B): implicated via orthology, IEA based on Avpr1b (Rno)
- SLC5A7 (solute carrier family 5 member 7): implicated, IMP PMID:28420875
- BRSK1 (BR serine/threonine kinase 1): implicated via orthology, IEA based on sad-1 (Cel)

Shown not to apply (1):
- AVPR1B : not implicated, IAGP PMID:23068076

Further genes annotated to more specific terms (40):
- CNTNAP2 (contactin associated protein 2)
- HTR1B (5-hydroxytryptamine receptor 1B)
- IL3 (interleukin 3)
- IL5 (interleukin 5)
- SYN1 (synapsin I)
- DUSP1 (dual specificity phosphatase 1)
- TLR7 (toll like receptor 7)
- PTEN (phosphatase and tensin homolog)
- CALM2 (calmodulin 2)
- CYP2D6 (cytochrome P450 family 2 subfamily D member 6 (gene/pseudogene))
- ARRB1 (arrestin beta 1)
- CTNND2 (catenin delta 2)
- HAP1 (huntingtin associated protein 1)
- APOA1 (apolipoprotein A1)
- MARCKS (myristoylated alanine rich protein kinase C substrate)
- TENT5A (terminal nucleotidyltransferase 5A)
- IL10 (interleukin 10)
- ATOSB (atos homolog B)
- GABRD (gamma-aminobutyric acid type A receptor subunit delta)
- PCLO (piccolo presynaptic cytomatrix protein)
- HSPA1L (heat shock protein family A (Hsp70) member 1 like)
- RAPH1 (Ras association (RalGDS/AF-6) and pleckstrin homology domains 1)
- HSPA1A (heat shock protein family A (Hsp70) member 1A)
- ADCY3 (adenylate cyclase 3)
- CRTC1 (CREB regulated transcription coactivator 1)
- EIF4B (eukaryotic translation initiation factor 4B)
- DGKA (diacylglycerol kinase alpha)
- APOA4 (apolipoprotein A4)
- MORC1 (MORC family CW-type zinc finger 1)
- MC1R (melanocortin 1 receptor)
- PSME1 (proteasome activator subunit 1)
- HTR2C (5-hydroxytryptamine receptor 2C)
- LBP (lipopolysaccharide binding protein)
- FKBP5 (FKBP prolyl isomerase 5)
- FOXP2 (forkhead box P2)
- CA1 (carbonic anhydrase 1)
- NRG1 (neuregulin 1)
- CADM1 (cell adhesion molecule 1)
- MED12 (mediator complex subunit 12)
- DISC1 (DISC1 scaffold protein)

Disease: depressive disorder
A mood disorder characterized by persistent sadness, emptiness, or irritability and decreased ability to function.
Identifier: DOID:1596
Synonyms: depression; depressive disorders; depressive neuroses; depressive neurosis; depressive syndrome; depressivity
Parent terms: is a mood disorder
Child terms with annotated genes: major depressive disorder (56)
